PONATINIB
Homo sapiens, DSigDB

Evidence: Therapeutic Target Database

Drug s (4):
- ABL1 (ABL proto-oncogene 1, non-receptor tyrosine kinase)
- FLT3 (fms related receptor tyrosine kinase 3)
- KIT (KIT proto-oncogene, receptor tyrosine kinase)
- RET (ret proto-oncogene)
